# UFM1 conjugating enzyme activity

Organism: Macaca mulatta
Source: Gene Ontology annotations
Aspect: molecular function
Evidence codes: IEA electronic annotation

Isoenergetic transfer of UFM1 from one protein to another via the reaction X-UFM1 + Y = Y-UFM1 + X, where both the X-UFM1 and Y-UFM1 linkages are thioester bonds between the C-terminal amino acid of UFM1 and a sulfhydryl side group of a cysteine residue.

Genes annotated directly (1):
- UFC1 (ubiquitin-fold modifier conjugating enzyme 1): enables, IEA

Identifier: GO:0061657
Parent terms: is a ubiquitin-like protein conjugating enzyme activity; is a UFM1 transferase activity
